Organism: Caenorhabditis elegans
Source: WormBase development annotations

Genes expressed at this stage: WBPaper00040986 (82):
alr-1 ama-1 attf-4 B0310.2 C25D7.10 C50F7.5 cdc-5L ceh-16 ceh-21 ceh-32 ceh-36 ceh-41 ceh-43 ceh-6 cep-1 cnd-1 dhhc-10 die-1 dpl-1 dpy-31 dsl-1 eef-1A.1 egl-27 egl-5 elt-1
elt-6 eor-1 F16B12.6 F21D5.9 fkh-4 gadr-1 ges-1 glp-1 hlh-16 hlh-26 hlh-3 hnd-1 lin-11 lin-26 lin-32 lin-39 lsy-27 mab-5 madf-10 mep-1 mir-57 mnm-2 moe-3 myrf-2 nfyb-1
nhr-171 nhr-2 nhr-23 nhr-25 nhr-49 nhr-67 nhr-68 nhr-69 nhr-79 pal-1 pbrm-1 pgp-3 pha-4 pros-1 R144.3 rad-54.L2 rbm-26 saeg-2 sdz-28 sma-9 sup-37 swsn-7 T22C8.3 tbx-11 tbx-35
tbx-8 tbx-9 tlp-1 tps-2 unc-130 vab-7 zip-8

Life stage: 265 min post first-cleavage Ce
The time period encompassing the 265th minute post first cleavage at 20 Centigrade with respect to Sulston's lineage tree.
Identifier: WBls:0000376
Parent terms: is a occurrent; is a C. elegans life stage occurring during gastrulation; part of gastrulating embryo Ce
